Phenotype: increased spatial extent of chromatin silencing at silent mating-type cassette
Species: Schizosaccharomyces pombe
Database: PomBase single-locus phenotype annotations
Description: A cellular process phenotype observed in the vegetative growth phase of the life cycle in which chromatin silencing at the silent mating-type cassettes is observed over an increased portion of the mating-type region.
Identifier: FYPO:0008068
Parent terms: is a increased chromatin silencing at silent mating-type cassette

Genes whose perturbation gives this phenotype (2):
- cdc22 (ribonucleoside reductase large subunit Cdc22): cdc22-3 (amino_acid_mutation, Not assayed or wild type, reporter gene assay) PMID:18030666
- hal3 (thymidylate synthase): tds1-13 (amino_acid_mutation, Not assayed or wild type, reporter gene assay) PMID:18030666; tds1-21 (amino_acid_mutation, Not assayed or wild type, reporter gene assay) PMID:18030666
